# ZEB2 (zinc finger E-box binding homeobox 2)

Organism: Homo sapiens
Source: ChEA3 tissue library, endocrine glands
Content: genes co-expressed with the factor in samples of this tissue

Co-expressed genes (300):
VSIG4, DDR2, TGFBR3, PLD1, F13A1, GASK1B, ABCA8, CSF1R, LYVE1, CD163, SIGLEC1, DDIT4, TLR1, NDUFS1, ITGA8, SLC40A1, CYBB, STAB1, SLCO2B1, MRC1, NCKAP1L, COBLL1, ALDH1L1, RORA, PHACTR2,
DOCK8, DPYSL2, MAP3K5, TSHZ2, MAN1A1, AOAH, PRKCA, PDGFRA, TLR4, GPAM, LAMC3, F8, PLCL2, TNXB, SLC35F5, GIMAP5, IGSF10, NID1, CYB561A3, C7, AOX1, ABCA1, TBC1D4, STEAP4, TCF4,
C1QB, ERN1, RNF144A, PDGFD, RDX, ATRNL1, MBNL3, SELENOP, SEMA6A, CCDC88A, DDI1, RAB31, GATA6, LRP1, FOSL2, RP11-34E5.4, PGM5, MTSS1, ADAMTS2, MYO7A, C2CD2, RUNDC3B, SVEP1, MS4A4A, AVPR1A,
ADH1B, PDZRN3, CYP46A1, ASTN1, P2RY12, FBXL7, IDH1, RAPGEF4, GALNT16, CD302, SNX10, LRRC32, CALN1, RP11-673D15.7, ABCA9, C1QC, CEP85L, PARVG, ATP8B4, SLC16A9, CYTH4, RP11-12M9.4, PRKAR2B, EEF1GP2, EPS15,
MTRNR2L12, RGL1, LAMA2, LILRB5, NXPH1, SLC9A9, SERINC5, RP11-509P12.1, RASSF2, DST, HSPG2, MAP3K15, TNXA, CCR1, GPR34, ALAS1, CD14, EDNRB, SIGLEC8, PLSCR4, COQ8A, STAT5A, ASB13, HNRNPA1P39, AOC3,
RNASE1, GIMAP4, MARCHF1, FBLN5, MTRNR2L8, ALDH7A1P2, SCN7A, VCAM1, IGSF11, RNASE6, MINAR1, PIK3AP1, ACACB, IRAK3, FAM13C, MS4A6A, IREB2, SAMHD1, C3, DOCK2, MRPL19, SLC23A2, CD53, AC104651.3, CPEB4,
NDRG4, HGF, GUCY1A2, GNS, CYP17A1, KDM5A, GAREM1, CYP11B1, LIAS, IRF2, GMFG, DAB2, SOAT1, BABAM2, ZNF275, MPHOSPH9, NBEAL1, WNK3, MARCO, MPEG1, RP11-712L6.8, VPS50, FGL2, AGTR1, PAPSS2,
RNFT1P2, PDE4B, GTF2E1, DNAAF9, AC013264.1, DNER, C1R, RP11-346E8.1, CACUL1, ITGA1, INSL6, ANK2, RP11-367O10.1, PCNX1, PLEKHA5, CD68, FCHSD2, APOE, MRPS36P4, CCDC69, ROBO1, JAK2, FREM1, HMBOX1, HNRNPA1P4,
RPL38P3, CTB-133G6.1, PZP, NEURL1B, C1S, CBLN4, MTND5P12, RP11-301A5.2, CSNK1G2P1, RNF150, FGD2, KATNBL1P5, GASK1A, PPP1R3G, FCGR2C, KCNK2, SLC19A3, RFTN2, SERPINA5, RAB30, VTN, SAMSN1, IL10RA, FNDC5, SSTR5,
COX6CP17, HCK, COX6CP18, SLC8A1, SIK1, HS6ST1, DPY19L3, RHOB, NRCAM, H6PD, PEG3, SH3RF3, LY86, RP11-160H12.3, PREX1, ESR2, ZNF117, FCGRT, MTCO2P11, TFEC, S1PR3, OTOA, MEIS2, TREM2, CD93,
HERC2P3, MCF2L2, FAM135B, DHCR24, SCD5, GTF3AP2, ACTG1P9, RTEL1P1, RPL23AP65, SSXP10, PIK3C3, GSTA3, SRGN, GRAMD1B, GAS1, RPL3P7, CRISPLD2, ABCA6, CTD-2275D10.2, ATR, KLF14, EOGT, SNAP47, CNTN1, OXR1,
SYT10, ATP5PBP1, PLXDC2, LRRC8C, ATXN7L1, PDE2A, RGN, LIPA, CTD-2287O16.1, AC009474.1, BMPR2, RHOBTB3, TCF3P1, TLR3, DENND5B, HRH2, ABI3, ERV3-1, TIMP4, CFP, RASL12, CELF2, ITSN1, ARHGAP9, TMOD1
